alignment
Homo sapiens, Harmonizome dataset GeneRIF Biological Term Annotations

Set type: biological term
Association: gene-biological term associations from literature-supported statements describing functions of genes
Measurement: association by literature curation

Genes (80):
- AHCY (adenosylhomocysteinase)
- AMELX (amelogenin X-linked)
- APP (amyloid beta precursor protein)
- AURKB (aurora kinase B)
- BACH1 (BTB domain and CNC homolog 1)
- BAK1 (BCL2 antagonist/killer 1)
- BIRC5 (baculoviral IAP repeat containing 5)
- BUB1B (BUB1 mitotic checkpoint serine/threonine kinase B)
- CAPN2 (calpain 2)
- CASR (calcium sensing receptor)
- CCNB1 (cyclin B1)
- CDK1 (cyclin dependent kinase 1)
- CEBPB (CCAAT enhancer binding protein beta)
- CENPA (centromere protein A)
- CENPE (centromere protein E)
- CENPF (centromere protein F)
- CENPV (centromere protein V)
- CFTR (CF transmembrane conductance regulator)
- CLIP1 (CAP-Gly domain containing linker protein 1)
- CLTC (clathrin heavy chain)
- COL1A1 (collagen type I alpha 1 chain)
- CTSE (cathepsin E)
- CYP17A1 (cytochrome P450 family 17 subfamily A member 1)
- DECR1 (2,4-dienoyl-CoA reductase 1)
- DEK (DEK proto-oncogene)
- DPYSL3 (dihydropyrimidinase like 3)
- DUX4L1 (double homeobox 4 like 1 (pseudogene))
- EML3 (EMAP like 3)
- ERG (ETS transcription factor ERG)
- ERH (ERH mRNA splicing and mitosis factor)
- F2 (coagulation factor II, thrombin)
- FERMT2 (FERM domain containing kindlin 2)
- FRY (FRY microtubule binding protein)
- GLS2 (glutaminase 2)
- GSK3B (glycogen synthase kinase 3 beta)
- HLA-C (major histocompatibility complex, class I, C)
- HNF4A (hepatocyte nuclear factor 4 alpha)
- HTT (huntingtin)
- IAPP (islet amyloid polypeptide)
- IDH1 (isocitrate dehydrogenase (NADP(+)) 1)
- IQGAP1 (IQ motif containing GTPase activating protein 1)
- ITSN2 (intersectin 2)
- JAK2 (Janus kinase 2)
- KNL1 (kinetochore scaffold 1)
- LOX (lysyl oxidase)
- LOXL1 (lysyl oxidase like 1)
- MAPRE1 (microtubule associated protein RP/EB family member 1)
- MCM4 (minichromosome maintenance complex component 4)
- MLKL (mixed lineage kinase domain like pseudokinase)
- NDC80 (NDC80 kinetochore complex component)
- NDE1 (nudE neurodevelopment protein 1)
- NEK2 (NIMA related kinase 2)
- NF2 (NF2, moesin-ezrin-radixin like (MERLIN) tumor suppressor)
- NHEJ1 (non-homologous end joining factor 1)
- PLK1 (polo like kinase 1)
- POLG (DNA polymerase gamma, catalytic subunit)
- PRCP (prolylcarboxypeptidase)
- PRNP (prion protein (Kanno blood group))
- PTGDR (prostaglandin D2 receptor)
- RAN (RAN, member RAS oncogene family)
- RBM19 (RNA binding motif protein 19)
- RNASEK (ribonuclease K)
- RPL7 (ribosomal protein L7)
- RRS1 (regulator of ribosome synthesis 1)
- SGO1 (shugoshin 1)
- SIRT3 (sirtuin 3)
- SNX9 (sorting nexin 9)
- STAB2 (stabilin 2)
- STIM1 (stromal interaction molecule 1)
- STK3 (serine/threonine kinase 3)
- STK38 (serine/threonine kinase 38)
- TACC3 (transforming acidic coiled-coil containing protein 3)
- TCF4 (transcription factor 4)
- TERC (telomerase RNA component)
- TLX2 (T cell leukemia homeobox 2)
- TRAF3IP3 (TRAF3 interacting protein 3)
- TTK (TTK protein kinase)
- XAGE1B (X antigen family member 1B)
- XRCC4 (X-ray repair cross complementing 4)
- XYLT2 (xylosyltransferase 2)
